# abnormal closing of the posterior neural tube

Organism: Xenopus laevis
Source: Xenbase phenotype annotations

Abnormally closed posterior neural tube.

Genes whose perturbation gives this phenotype (2):
- cacna1h.L (calcium channel, voltage-dependent, T type, alpha 1H subunit L homeolog): morpholino injection PMID:26489462
- cacna1h.S (calcium channel, voltage-dependent, T type, alpha 1H subunit S homeolog): morpholino injection PMID:26489462

Identifier: XPO:0103470
Synonyms: abnormally closed posterior neural tube
